Compound: PD232839
Species: Homo sapiens
Database: Probes & Drugs

Targets (4):
- CYP2C9 (cytochrome P450 family 2 subfamily C member 9): biochemical pActivity 5.4
- CYP2C19 (cytochrome P450 family 2 subfamily C member 19): biochemical pActivity 4.9
- CYP1A2 (cytochrome P450 family 1 subfamily A member 2): biochemical pActivity 5.0
- AMPC: biochemical pActivity 4.85
